Organism: Gallus gallus
Source: Gene Ontology annotations
Aspect: cellular component
Evidence codes: IBA biological aspect of ancestor; IEA electronic annotation

Genes annotated directly (3):
- CLASP2 (cytoplasmic linker associated protein 2): is active in, IBA
- PHLDB1 (pleckstrin homology like domain family B member 1): is active in, IBA | located in, IEA
- PHLDB2 (pleckstrin homology like domain family B member 2): is active in, IBA | located in, IEA

GO term: basal cortex
The region that lies just beneath the plasma membrane on the basal edge of a cell.
Identifier: GO:0045180
Parent terms: is a cell cortex region; part of basal part of cell
